Organism: Homo sapiens
Source: ChEA3 tissue library, other lower GI
Content: genes co-expressed with the factor in samples of this tissue

Co-expressed genes (300):
CDH5, SETP3, HNRNPKP3, OR2A13P, CD34, OR7E24, AC010904.1, CICP20, CTAGE10P, SPATA31B1P, FAM201B, APLNR, RPL5P26, TMPOP2, OR2AG1, AC008280.1, TP53TG3E, HBD, RPS15AP12, RP11-94D20.1, RP11-56M3.1, ASNSP4, RPSAP12, RP11-713C19.2, EMCN,
AFAP1L1, AC013267.1, C16orf96, GOLGA2P6, ARHGAP40, ADGRL4, NFE2L3P1, KCNH4, BOLA2P3, RP11-112J1.1, GPIHBP1, DCAF12L2, IL33, AC008155.1, DLEU7, CNTNAP3P2, TM4SF18, MEOX1, JAM2, RP11-206P5.1, SCARF1, PECAM1, TMEM255B, TNFAIP6, PRAMENP,
EGFL7, RP11-613M5.2, TRIM60P14, RP5-877J2.1, AP000721.4, APLN, RP13-228J13.8, KIR3DS1, OR6F1, TEK, NRN1, TMPRSS11F, MYCT1, DPY19L1P2, RP11-462B18.1, SEMA6B, DLL4, RPL34P31, TIE1, TTC27, RP11-347H15.5, TMEM88, EEF1GP7, AC003989.4, AC003682.17,
CLEC14A, RAPGEF4, TERT, ATP1B1P1, AP000619.5, CCNL2P1, AE000661.36, RP11-793I11.1, HMGA1P3, P2RX2, TMEM233, OR4N3P, FHL5, SRSF2, SLC26A5, RP11-326L17.1, PLA2G3, TTLL2, RP11-321A17.3, ACTR6, LRRN1, EIF4HP2, SENP7, TATDN2P1, ADGRB3,
MRPS31P2, FLI1, GIMAP4, TERF1, FMNL2, AC004692.5, AC012066.1, METTL9, NOD1, RPL21P12, KY, SULT1C4, SRSF3, H3-3B, RP11-493E3.1, COL6A6, ESCO1, AC007318.5, CYYR1, CELF2, ANKRD34B, CD93, RP11-632K20.2, S1PR1, KLHL4,
LYVE1, GXYLT1, MAGEB17, LRRC17, CCDC121, OR7E28P, RPL21P6, ADORA2A, CLTRN, CYP27B1, CCER2, YWHAQP5, RP11-178C3.1, NAA16, RP11-179A10.2, RAB39A, GOLGA8S, RP1-199J3.5, HMGB1P35, EEF1GP3, WEE1, TDRD10, HMGB1P45, MTNAP1, POPDC1,
MMRN1, RPL7, TRA2B, RGS3, RP11-159H3.1, CYTL1, RP11-15G8.1, SEMA4D, CSGALNACT1, TP53TG3C, ETS1, OR7E37P, AP000322.53, CH507-396I9.3, C1QTNF3, DEUP1, PTCD2, HHEX, RPL7P50, CLPX, RP11-490G8.1, SPTLC1P5, RPL21P44, RCBTB2, VWF,
G6PC2, H2BW2, DCLK1, MYRIP, ANKRD7, HDAC2, AUTS2, ZNF114, HNRNPDL, RP11-175B9.2, BTBD8, OGN, ZBTB35, ZSCAN4, PDE1B, CHRNA3, RP4-570O12.2, PRSS33, CNTNAP3B, UNC93B6, CTB-70D19.1, AGTR1, ACKR3, ICAM2, FCN3,
MTERF2, PON3, LRRC70, RPL6P12, ALG1L13P, GIMAP8, SDCBP, ROBO4, ANAPC7, MAGT1, DIPK2B, MMD, XXBAC-BPG111L9.8, SPARCL1, DUSP6, MORF4L1, SAXO6, EBF2, POGLUT3, CDC42SE1, ERG, ZNF730, ADGRF5, GUCY1B1, CYRIA,
FANCI, RP11-927P21.5, SLC35F1, WSB1, PTGS2, ADRB2, FLT4, SYCP2L, CLK1, MTND2P16, MSL1, SCN11A, NDUFAF7, CRISP2, LRRC55, YME1L1, CEACAM21, MTND5P26, CDC25C, MMRN2, RP11-632K20.7, CBX1, ITM2A, POU4F2, COMMD2,
SELP, PCMTD2, PDE7A, MS4A14, RP11-3J10.7, ARHGEF6, GRK3, CDC7, TSPAN2, RPL14P1, CMAHP, FEM1AP2, KRT8P23, FUBP1, AC255361.1, HS6ST3, STX17, C8orf89, CTD-3006G17.2, CREB5, PAIP2B, CSTF2T, FBXW2, VHL, ZNF397,
H3P12, RP11-1275J23.3, NEU3, SLC19A2, RP11-247I13.3, RBMS1P1, LSM11, RP4-725G10.4, ZNF625, WTAP, RPS3AP6, AGTPBP1, ZNF160, STOX2, DYNC1LI2, FEM1AP4, MRGPRX3, HAPLN1, GDF5, PRIMPOL, PEG3, CRISPLD1, PDE1A, FGF17, THOC1

Transcription factor: BCL6B (BCL6B transcription repressor)
